Set: YTHDC2
Species: Homo sapiens
Database: Harmonizome dataset Pathway Commons Protein-Protein Interactions
Description: YTH domain containing 2.  (NCBI Entrez Gene Database, 64848)
Link: http://www.ncbi.nlm.nih.gov/gene/64848
Set type: interacting protein
Association: protein-protein associations from low-throughput or high-throughput protein-protein interaction data
Measurement: association by data aggregation

Genes (1060):
PKP3, NKRF, EXOC7, PSMC2, SF3B1, RRP1, UNC80, CLP1, APOBEC3B, ATR, PRPF40A, EIF2S3, C18orf32, PPA1, PRKAA1, ZC3HAV1L, CCT4, CAPZB, CA2, EXOSC6, SDHA, MDH2, KIF21A, ATP5MG, DIMT1,
RUVBL2, YWHAZ, GNA14, POLD1, U2AF2, GYG1, CCT8, HNRNPAB, SMC4, PRH2, RPL18, PRMT1, RPL13, NPM1, CPNE3, QPCT, TUBGCP3, SNRPD3, PLRG1, LMNA, SUPT16H, LDLRAP1, RPL6, RPL36, NCOR1,
PSMC3, DYNC1LI2, ANXA1, ACTBL2, CDK12, NXF1, RBBP7, IMPDH2, CSE1L, NR2F2, SLC25A3, DCTN1, PSMB1, CLTC, TLN1, SF3A3, PARD3, CYP2C8, RO60, GSDME, RAB15, CAD, KRT13, TTK, CBS,
RPL14, MVP, PPP1CC, ARAP1, STAG1, IPO9, HSPD1, MAP2K7, MSH6, IRAK2, PPAN, TF, SRSF11, TMEM160, MRPS21, WDR45B, IRF4, HSP90AB1, UPF1, TBC1D15, SHOC2, PALS1, PSMD2, PARP4, RANGAP1,
HADHB, HNRNPDL, MAGED2, ACTA2, RPS15A, PSMC4, LDHA, RPL24, SEPTIN9, KRT76, DDX23, WDFY3, PPP2CA, BZW2, USP9X, DDX1, GATAD2A, GSTP1, POLR1A, SFN, UBE2M, TUBG1, CTNNA1, RPL8, ATG4B,
EIF4G2, KRT3, DDX21, HADHA, IPO5, ACTL6A, IGF2BP1, EXOC1, ARF5, GABARAPL2, DEPDC7, RBBP6, DNAJC10, MLKL, SRSF3, CDC5L, UBR1, SMARCC2, SND1, MAP2K2, VIM, SLC25A6, SEC31B, SMCHD1, CPSF6,
CSNK1A1, YAE1, IQGAP1, CNN3, HSPB1, RANBP2, TGM1, RANBP9, RIF1, DDX19A, ZNF326, AMER1, AURKB, RING1, NIPSNAP1, SEH1L, WDR5, PSMC1, ANAPC1, RPL19, NUP153, SF3A1, TAF12, PCBP1, NIPSNAP2,
RBM45, HNRNPA3, BMS1, EXOC5, MAP2K3, TOP3A, NBR1, UBE2N, NUDC, TRUB1, FLNA, PUM2, PICALM, CANX, CSTB, MAGED1, ESCO2, CHD8, POLR1C, CDK3, PRPF8, KIF2C, IGF2BP3, SAMHD1, PUF60,
CCT3, UPF2, ARF1, PKM, ETF1, EIF2S2, COXFA4, DCTN2, ALDOC, TUBB3, SRP68, OXSR1, SNRNP200, LRRC40, SMARCAD1, PHC2, HLF, NR2C2, TAGLN2, ELAVL1, DDX46, GABARAPL1, RPLP0, CTNNB1, CTSD,
NME1, ANK2, TUBB4B, AFG2B, ANXA2, S100A8, VRK1, DHX30, GTF3C3, RPS6KA4, RPTN, RPL27, RAD50, MYBBP1A, HSP90AA2P, POLR2E, CAT, TRIP13, KIF11, PSMD12, PFKM, H2BC21, SUGT1, EEFSEC, MRPS31,
HTATSF1, PRPF38B, HSPA12A, POF1B, CTPS1, SMARCE1, GATAD2B, RBM28, SERPINB4, MSH2, CPSF3, FAM91A1, KBTBD6, HIRA, BAZ1A, MTA2, PDXK, AMOT, RPS18, TWNK, RFC2, RRS1, PIP, IGHG2, EIF3G,
CUL1, ARF4, ECH1, INTS12, APC, DLD, HSPA8, KRT24, RNMT, LARP1, RAD18, SMARCB1, MIF, KHDRBS1, PSMD11, PCF11, AHNAK, MRE11, CARM1, CTSA, CPSF2, PLOD3, PELP1, SRSF6, KRT1,
AHCYL1, KYAT3, PSME3, ATG3, SRP54, CHD1L, KMT2D, TSR1, GPC6, SF3B3, H2BC3, PEG10, DDX3X, UBA5, HNRNPM, FANCI, THOC2, YY1, PSMD5, DDX39B, CDKN2AIP, RPS6, PSMA6, LIG3, BCKDHA,
RPS17, CDC27, KRI1, MYH9, TXN, NACC1, TMED10, RAB3GAP2, PPP3CB, AFG2A, GULP1, DLG1, KRT82, GFAP, HNRNPH3, HSPA4, WBP2, DCD, PNN, KRT6A, POLE, NUP214, PCGF2, UNC45A, API5,
SERBP1, OGA, NAP1L1, GART, FUBP1, NONO, XPO6, DYNC1H1, DSC2, PDHB, KRT5, LGALS3BP, PAK1, THOC6, NSUN5, MOV10, PIK3R4, RIOX1, ANLN, WAPL, TUBA1C, KHSRP, HSPE1, PKP1, TEFM,
KPNA2, ATP5F1B, TIAL1, RPS5, HDLBP, CDK9, PHF6, GTF2I, WIZ, AGO1, DHX57, PRPF19, DNAJB1, SIRT7, RAD21, GTF3C1, PRKAG1, DDX19B, SQSTM1, NUDT1, RAB39A, RPLP2, RCN2, SMN2, PDIA3,
SHROOM3, HELLS, ACTN1, ZCCHC3, ROCK2, HBS1L, TFG, NSMAF, SRSF10, CAND1, CHD4, IGF2BP2, U2SURP, VDAC2, SMC1A, DDX24, SSR4, PABPC1, CRKL, CLTCL1, PSMB5, ILF3, HNRNPA1, F7, PFKP,
CSNK2A1, EXOSC4, HSD17B4, NR2F6, RNF2, CDC23, SDHB, RBMX, RPS7, POFUT2, HSPA7, RAE1, FECH, KRT16, MAD1L1, DOK1, TMPO, NUCLEOLIN, MORF4L1, GCN1, U2AF1, NOLC1, SETX, PHGDH, CSNK1E,
DDX42, RSL1D1, HACD3, ATRX, NIBAN2, MLH1, HSDL2, RHOT1, COPA, USP42, ALDH2, EXOC4, STBD1, TPI1, RANBP6, YWHAQ, NELFCD, PRRC2C, RPL7A, SNRPG, PABPC4, WDR33, PFN2, IK, PTBP1,
ALDH9A1, PAXIP1, RACGAP1, TRIM28, HSPA1L, EHD4, TAF15, TP53, SRSF1, ARID1A, SYMPK, RPS9, PAICS, SPTBN1, DAZAP1, RPS19, EWSR1, HNRNPUL1, LSM2, PRDX2, TEX10, PLOD1, NELFB, SNRPD1, NFIC,
HNRNPH1, PARVB, EXOC3, CAPG, CALR, HP1BP3, RPF2, XRCC6, NCOR2, ANXA4, ADNP, G3BP2, HIP1R, HNRNPR, BMI1, C1QBP, JUP, DHX9, DDX5, HNRNPC, DOCK1, CIRBP, UBE2Q1, KRR1, EIF6,
HNRNPL, DOCK2, BUB1, RPL31, DHX15, SNW1, HSP90B1, HSP90AA1, YBX1, ATAD3A, HNRNPK, MRPS35, DDX17, TOX4, DDX39A, SMARCAL1, LIMS1, CCT6A, NDC80, AP1B1, PRPH, PCGF1, CDC16, NBN, EEF1A2,
CTTN, RPS10, ZNF717, TUBB1, RPL15, RPL10A, RTCB, RPL30, DAP3, TNRC6B, KRT2, ALB, GTPBP4, DHX8, NUP37, RAB33B, ZNF638, ZFR, SSBP1, HNRNPH2, EXOSC2, G3BP1, CSNK2B, NCAPD2, SPTAN1,
KRT4, RCOR1, MRPS34, GTF3C2, TUBA3E, RFC3, UBA52, RPL18A, KRT10, TUBB, DNAAF4, SERPINB2, EIF2S1, TIMM50, CNOT1, PDCD11, BUB1B, SNRPC, AGO2, EP300, SNRPD2, RPL22, MYO15B, MTREX, TRIP12,
YTHDF2, HSPA1B, KIFBP, PSMC6, C8orf33, COPS3, COPS6, ATP5F1C, EIF5B, VTN, PSMD3, PRDX6, KTI12, S100A11, EFTUD2, BAG4, TWF1, GEMIN4, YWHAB, KPNB1, SMARCC1, RBMXL2, MDN1, SRP19, PGK1,
RBM17, PLEC, DIAPH3, RDX, PCBP2, MBD3, RBM39, SEC23A, NUP155, H1-10, DLAT, SEPTIN7, EBNA1BP2, ATAD3B, NEDD4, COPG1, EIF4A3, COPB2, KRT9, AURKA, SNRNP40, CDK4, SARS2, AGL, LTV1,
HLTF, SNRPB2, TOMM70, HNRNPD, TRIM32, SNRPE, HNRNPU, IRAK1, CHAMP1, DIAPH1, ENO2, RCC2, THRAP3, DNAJC13, PRKCZ, PBRM1, BUB3, MTHFD1, H4C6, TCP1, PDCD6IP, CKB, H2BC13, CCT2, DNM2,
ACTR1A, PABPN1, CPSF7, TARDBP, RPL4, RPL13A, RPS3, TSR2, WDR11, SRSF2, LYAR, MPP2, CDC73, TAOK1, KRT6C, RPS14, COPB1, GSPT1, PWP1, RPS20, ARHGEF2, SNRNP70, ARFGEF2, YBX3, GTF3C4,
KIF4A, VPS33B, BABAM1, SRRT, S100A16, GNL3, HDAC1, CHERP, NT5C2, ACADM, NUP88, FLG2, CCNT1, ACIN1, SYNCRIP, PRPF6, POLR2A, HNRNPA2B1, FYTTD1, SEC24C, ZC3H4, FBL, NEURL4, DSG1, TSG101,
ARG1, RALY, EIF5A, FLNB, PCGF3, S100A9, PRRC2B, HSPA9, DNAJA1, SRRM2, NCOA7, VPS35, H2AZ2, EXOSC1, HSD17B10, SMC2, NIPBL, SERPINB13, KRT77, RPS6KB2, H2BC1, AMPD1, GMPPA, METTL13, ACACA,
NSF, BRIX1, RCBTB1, HSPA5, DGKZ, SF3B2, SETD2, TUFM, ARCN1, ETV6, COA6, PUM3, PURA, DRG1, CSTF3, IGHM, ALDH3A2, PDIA6, KEAP1, DDOST, RPL12, TRA2A, DDB1, DDX27, TLK2,
NCAPG, ARHGEF1, RPL23A, SERPINB3, NUDT21, EIF3E, EPS8L2, PHB1, GRWD1, VASP, RPS8, HSPH1, AHCY, AQR, BZW1, GSN, BCLAF1, RPS13, AXIN1, TBC1D2B, LLGL1, FLCN, PCGF5, KPNA3, SNUPN,
DUT, CPSF1, EHD1, RPN1, MYL6, GAR1, NUDT16L1, PPP2R2B, SLK, TUBB2A, SNRPB, FERMT1, EIF3H, GAPDH, RPL23, EIF3I, NFIL3, HNRNPA0, RPS25, COPS5, SRSF5, ILK, OLA1, IARS1, TRAP1,
ATG7, ALYREF, BTAF1, CDK1, POGZ, INTS13, FNIP1, FEN1, FUS, KRT14, BCL7C, SCYL2, LGALS7B, EEF2, ATP1A2, ABCF3, RUVBL1, BCAS2, PSMD13, KRT75, CHD7, ACTB, CPSF4, RFC5, RBM34,
EEF1G, NCAPH, CCT7, FHOD1, CAPZA1, CALML5, CBX8, CYP4Z2P, RBM10, RBBP4, UCHL5, SPAG9, CCT5, EPPK1, SMC3, ZNF318, PFN1, MPDZ, OBSL1, ACOX1, ORC3, AP3B1, PJA1, SFPQ, PLK1,
EEF1A1, LRRC47, LETM2, CHD3, GABARAP, COPG2, COQ8A, KDM1A, RBM15, PDLIM7, KIF27, HMGN5, EPDR1, MORF4L2, FASN, GLA, RPL3, PSMD6, UBC, SMARCA2, RPS23, CCDC47, SART1, NOP2, ENO1,
RPS24, PPP2R1A, INTS3, TUBA4A, MRPS14, CBR3, RPL26L1, ANXA7, PKN2, PRMT5, RFC4, TRIM21, PARVA, RBM4, CUL3, KRT17, H2AC4, EXOC2, RPL28, THOC1, PRDX4, USP48, LRWD1, MED4, CSNK2A2,
ENAH, STAU1, DMAP1, DNM1L, EXOSC9, NACA, SLC25A5, NIP7, RBM14, ATP5PO, XRN2, SRSF7, ELP1, RIOK1, KRT71, ABCF1, IQSEC1, KRT6B, PSMC5, SEC23B, RPL37A, MRPS22, XRCC5, BLM, PCGF6,
CKAP5, TOP1, RPL21, SNRPA, IGKV1-5, MCM5, RPL7L1, PGAM2, PCBD1, CCNB1, SRP14, ATM, NIF3L1, ATP5F1A, NUP210, RPS4X, UBL4A, FTSJ3, HAT1, GPC4, LUC7L2, DDX41, TENM3, SMARCD1, TAF9,
EIF4A1, ILF2, EEF1B2, PPIA, RPLP1, KIF20B, APBB1IP, DSP, GRSF1, NUF2, CLIC1, TBL1XR1, DKC1, KCNH2, HNRNPF, AIFM1, HLA-B, RBBP5, PRKCI, FAU, KPNA1, EXOSC10, PSMD1, PPP2R1B, KARS1,
HDAC2, RAB1A, SRP72, HERC2, TUBGCP2, INTS1, MCM3, PLS3, EIF5A2, EIF3L, EZR, PRDX3, H1-2, DIDO1, PRKDC, SUPV3L1, PSMB2, TIA1, RPS16, SMARCA5, SRRM1, MATR3, ZNF510, SEC24A, BAG3,
USP39, CHEK1, RPL5, GYS1, SEC24B, RPL10, NEK9, RPL11, HSPA6, HPRT1, CSK, PAK4, LGMN, SSB, BRD8, DPF2, PRPF39, RPL10L, SF3B4, NRDC, ACTR2, CFL1, YWHAE, WDR77, H1-0,
DGAT2L7P, WDR18, RACK1, RAB7A, PPP1CA, RPS2, ORC2, PRDX1, FIP1L1, MRPS26
